NuA4 histone acetyltransferase complex
Sus scrofa, Gene Ontology annotations

A complex having histone acetylase activity on chromatin, as well as ATPase, DNA helicase and structural DNA binding activities. The complex is thought to be involved in double-strand DNA break repair. Subunits of the human complex include HTATIP/TIP60, TRRAP, RUVBL1, BUVBL2, beta-actin and BAF53/ACTL6A. In yeast, the complex has 13 subunits, including the catalytic subunit Esa1 (homologous to human Tip60).

Identifier: GO:0035267
Synonyms: TIP60 histone acetylase complex; TIP60 histone acetyltransferase complex
Parent terms: is a H4/H2A histone acetyltransferase complex
Aspect: cellular component
Evidence codes: IBA biological aspect of ancestor; IEA electronic annotation

Genes annotated directly (3):
- DMAP1 (DNA methyltransferase 1 associated protein 1): part of, IEA; IBA
- EP400 (E1A binding protein p400): part of, IEA; IBA
- EPC2 (enhancer of polycomb homolog 2): part of, IEA; IBA

Genes annotated directly: part of, IBA (5):
- ACTL8 (actin like 8)
- KAT8 (lysine acetyltransferase 8)
- ACTBL2 (actin beta like 2)
- YEATS2 (YEATS domain containing 2)
- ACTE1 (actin epsilon 1)

Genes annotated directly: part of, IEA (5):
- EPC1 (enhancer of polycomb homolog 1)
- MBTD1 (mbt domain containing 1)
- MEAF6 (MYST/Esa1 associated factor 6)
- VPS72 (vacuolar protein sorting 72 homolog)
- YEATS4 (YEATS domain containing 4)

Genes annotated directly: part of, IBA; IEA (7):
- ING3 (inhibitor of growth family member 3)
- MORF4L2 (mortality factor 4 like 2)
- MRGBP (MRG domain binding protein)
- ACTL6A (actin like 6A)
- BRD8 (bromodomain containing 8)
- KAT5 (lysine acetyltransferase 5)
- ACTB (actin beta)
